Organism: Homo sapiens
Source: Harmonizome dataset Pathway Commons Protein-Protein Interactions
Set type: interacting protein
Association: protein-protein associations from low-throughput or high-throughput protein-protein interaction data
Measurement: association by data aggregation

Genes (6):
- GLP1R (glucagon like peptide 1 receptor)
- NKX3-1 (NK3 homeobox 1)
- UBQLN1 (ubiquilin 1)
- UBC (ubiquitin C)
- SPCS2 (signal peptidase complex subunit 2)
- TRPC5 (transient receptor potential cation channel subfamily C member 5)

Set: STMN3
stathmin-like 3. This gene encodes a protein which is a member of the stathmin protein family. Members of this protein family form a complex with tubulins at a ratio of 2 tubulins for each stathmin protein. Microtubules require the ordered assembly of alpha- and beta-tubulins, and formation of a complex with stathmin disrupts microtubule formation and function. A pseudogene of this gene is located on chromosome 22. Alternative splicing results in multiple transcript variants. [provided by RefSeq, Jan 2013] (NCBI Entrez Gene Database, 50861)
Link: http://www.ncbi.nlm.nih.gov/gene/50861
